Disease: glaucoma
Species: Mus musculus
Database: Rat Genome Database disease ontology annotations
Description: An eye disease that is characterized by an unstable or a sustained increase in the intraocular pressure which the eye cannot withstand without damage to its structure or impairment of its function.
Identifier: DOID:1686
Synonyms: glaucomas
Parent terms: is a eye disease; is a ocular hypertension
Child terms with annotated genes: primary congenital glaucoma (8); proximal renal tubular acidosis-ocular anomaly syndrome (1); Weill-Marchesani syndrome 2 (1); cataract 50 with or without glaucoma (1); anterior segment dysgenesis 3 (2); anterior segment dysgenesis 4 (1); open-angle glaucoma (78); phacogenic glaucoma (19); angle-closure glaucoma (23); neovascular glaucoma (3); Normal Tension Glaucoma (2); Microspherophakia (3); Glaucoma 3, Primary Infantile, B (3); Early-Onset Glaucoma (1)
Evidence codes: IAGP association of genotype and phenotype; IDA direct assay; IEP expression pattern; IMP mutant phenotype; ISO sequence orthology

Genes annotated directly (85):
- Ace2 (angiotensin converting enzyme 2): treatment, ISO PMID:23702784
- Adamts17 (ADAM metallopeptidase with thrombospondin type 1 motif 17): ISO from ClinVar PMID:25741868
- Ago2 (argonaute RISC catalytic subunit 2): exacerbates, ISO PMID:29392316
- Anxa3 (annexin A3): ISO PMID:18055803
- Apoa4 (apolipoprotein A-IV): ISO PMID:21078314
- Apoe (apolipoprotein E): ISO from GAD PMID:15118671
- Arhgef12 (Rho guanine nucleotide exchange factor 12): ISO from ClinVar PMID:25741868
- Atf2 (activating transcription factor 2): ISO PMID:17586494
- Bad (BCL2-associated agonist of cell death): ISO PMID:16103353
- Bax (BCL2-associated X protein): ISO PMID:24357921
- Bcl2 (B cell leukemia/lymphoma 2): ISO PMID:24357921
- Bdnf (brain derived neurotrophic factor): ISO PMID:10711692 | treatment, ISO PMID:19422885; ISO PMID:21498611; ISO PMID:32872441
- Becn1 (beclin 1, autophagy related): ISO PMID:22476098
- Bex3 (brain expressed X-linked 3): ISO PMID:19682984
- Ccnd2 (cyclin D2): ISO PMID:18055803
- Ccr5 (C-C motif chemokine receptor 5): ISO PMID:16159632
- Cdk13 (cyclin dependent kinase 13): ISO from ClinVar PMID:25741868
- Cdkn1b (cyclin dependent kinase inhibitor 1B): ISO PMID:16707124
- Cdkn2a (cyclin dependent kinase inhibitor 2A): ISO from CTD PMID:21532571
- Cdkn2b (cyclin dependent kinase inhibitor 2B): ISO from CTD PMID:21532571
- Cfh (complement component factor h): ISO PMID:20484586
- Cntf (ciliary neurotrophic factor): ISO PMID:19060281 | ameliorates, ISO PMID:14725620
- Col4a1 (collagen, type IV, alpha 1): ISO from ClinVar PMID:3691802
- Crebbp (CREB binding protein): ISO from ClinVar PMID:17576681
- Cx3cr1 (C-X3-C motif chemokine receptor 1): IMP PMID:24989686
- Cyp1b1 (cytochrome P450, family 1, subfamily b, polypeptide 1): ISO from ClinVar PMID:17164573
- Eef2 (eukaryotic translation elongation factor 2): ISO PMID:20107165
- Epo (erythropoietin): ISO PMID:17554621; ISO PMID:19741249
- Epor (erythropoietin receptor): ISO PMID:17554621
- Fas (Fas cell surface death receptor): ISO PMID:19043361
- Foxc1 (forkhead box C1): ISO PMID:18498376
- Foxd3 (forkhead box D3): ISO PMID:28990066
- Frem2 (Fras1 related extracellular matrix protein 2): ISO from ClinVar PMID:25741868
- Gem (GTP binding protein overexpressed in skeletal muscle): ISO PMID:28990066
- Gnaq (guanine nucleotide binding protein, alpha q polypeptide): ISO from ClinVar PMID:23656586
- H2-Ab1 (histocompatibility 2, class II antigen A, beta 1): susceptibility, ISO PMID:10511023
- H2-Eb1 (histocompatibility 2, class II antigen E beta): susceptibility, ISO PMID:10511023
- Hdac1 (histone deacetylase 1): ISO PMID:28990066
- Heph (hephaestin): ISO PMID:28990066
- Hnf4a (hepatic nuclear factor 4, alpha): ISO PMID:28990066
- Id1 (inhibitor of DNA binding 1, HLH protein): ISO PMID:28990066
- Ids (iduronate 2-sulfatase): ISO from ClinVar PMID:11858372
- Jun (Jun proto-oncogene, AP-1 transcription factor subunit): ISO PMID:28990066
- Kcna1 (potassium voltage-gated channel, shaker-related subfamily, member 1): ISO from ClinVar PMID:28492532
- Klhl7 (kelch-like 7): ISO from ClinVar PMID:27392078
- Lingo1 (leucine rich repeat and Ig domain containing 1): treatment, ISO PMID:19422885
- Ltbp2 (latent transforming growth factor beta binding protein 2): ISO from CTD PMID:19361779; ISO from ClinVar PMID:25741868
- Map1lc3a (microtubule-associated protein 1 light chain 3 alpha): ISO PMID:24136224
- Mas1 (MAS1 proto-oncogene, G protein-coupled receptor): treatment, ISO PMID:23702784
- Mir145a (microRNA 145a): ameliorates, ISO PMID:34291866
- Mir200c (microRNA 200c): treatment, ISO PMID:23272142
- Mmp9 (matrix metallopeptidase 9): ISO PMID:16185954
- Muc5ac (mucin 5, subtypes A and C, tracheobronchial/gastric): ISO PMID:16809382
- Mylk (myosin, light polypeptide kinase): ISO from CTD PMID:20375339
- Myoc (myocilin): ISO from ClinVar PMID:10196380; ISO from CTD PMID:30389787
- Nefh (neurofilament, heavy polypeptide): ISO PMID:28498493
- Nf1 (neurofibromin 1): ISO from ClinVar PMID:10712197
- Ngf (nerve growth factor): ISO PMID:18938194
- Ngfr (nerve growth factor receptor (TNFR superfamily, member 16)): ISO PMID:20943663
- Nhs (NHS actin remodeling regulator): ISO from ClinVar PMID:14564667
- Nmnat3 (nicotinamide nucleotide adenylyltransferase 3): treatment, ISO PMID:24136224
- Ntrk1 (neurotrophic tyrosine kinase, receptor, type 1): ISO PMID:18817846; ISO PMID:20943663
- Ntrk2 (neurotrophic tyrosine kinase, receptor, type 2): ISO PMID:10711692; ISO PMID:20357199 | treatment, ISO PMID:32872441
- Opa1 (OPA1, mitochondrial dynamin like GTPase): ISO from ClinVar | treatment, IEP PMID:18936150; IMP PMID:20664796
- Optn (optineurin): susceptibility, ISO PMID:16148883
- Pbx1 (pre B cell leukemia homeobox 1): ISO PMID:28990066
- Ptch1 (patched 1): ISO from ClinVar PMID:25637381
- Ptgs1 (prostaglandin-endoperoxide synthase 1): ISO PMID:11391707
- Ptpn11 (protein tyrosine phosphatase, non-receptor type 11): ISO PMID:30341011 | treatment, ISO PMID:30341011
- Rftn1 (raftlin lipid raft linker 1): ISO PMID:28990066
- Selenbp1 (selenium binding protein 1): ISO PMID:28990066
- Serpine1 (serine (or cysteine) peptidase inhibitor, clade E, member 1): ISO PMID:15710819
- Slc4a4 (solute carrier family 4 (anion exchanger), member 4): ISO from CTD PMID:18614622
- Sncg (synuclein, gamma): ISO PMID:11933054; ISO PMID:18728752
- Sqstm1 (sequestosome 1): ISO PMID:24136224
- Tdrd7 (tudor domain containing 7): ISO from CTD PMID:21436445
- Tek (TEK receptor tyrosine kinase): ISO from ClinVar PMID:25741868
- Tgfb2 (transforming growth factor, beta 2): ISO from CTD PMID:20375339
- Tnf (tumor necrosis factor): IDA PMID:17151265; IEP PMID:20574020; IMP PMID:17151265; 2 more
- Txn1 (thioredoxin 1): ISO PMID:18701913
- Txnip (thioredoxin interacting protein): ISO PMID:18701913
- Vegfa (vascular endothelial growth factor A): ISO PMID:18728749; ISO PMID:23416159
- Wdr36 (WD repeat domain 36): susceptibility, ISO PMID:17960130; ISO PMID:19347049; ISO PMID:22025897
- Xylt2 (xylosyltransferase II): ISO from ClinVar PMID:26027496
- Zeb1 (zinc finger E-box binding homeobox 1): ISO from ClinVar PMID:16252232

Genes annotated directly: IAGP from MouseDO (4):
- Lgr4 (leucine-rich repeat-containing G protein-coupled receptor 4)
- Mettl23 (methyltransferase like 23)
- Pitx2 (paired-like homeodomain transcription factor 2)
- Sh3pxd2b (SH3 and PX domains 2B)

Genes annotated directly: ISO from ClinVar (7):
Arid1b, Bcor, Bptf, Chd7, Fat4, Prps1, Tbce

Further genes annotated to more specific terms (90):
Acvr1, Adamts10, Adipoq, Adrb1, Adrb2, Afap1, Agpat1, Anapc2, Apoc3, Asb10, Atxn2, Cacna1a, Card10, Cat, Cav1, Cav2, Cdkn1a, Chat, Clu, Col11a1, Col18a1, Col1a1, Col6a3, Crp, Ddx3x,
Edn1, Efemp1, Eln, Epdr1, Esr2, Fastkd1, Fbn1, Fermt2, Flt1, Fndc3b, Glis3, Glul, Gmds, Gpnmb, Gstm1, Gstt1, Gucy1a1, Hgf, Hspd1, Ifih1, Ift140, Il10, Il2, Il6, Kcnq2,
Kdr, Lamb2, Loxl1, Lyst, Mbl2, Meis2, Mmp1a, Mmp1b, Mthfr, Myrf, Nos3, Ntf5, Ntm, Ogg1, Pax6, Plekha7, Pomp, Pon1, Prss56, Ptgs2, Rbms3, Sbf2, Slc19a2, Slc1a1, Slc1a3,
Sod1, Sod2, Stra6, Tap1, Tbk1, Tfap2b, Thbs1, Tlcd5, Tlr4, Tmco1, Trp53, Trpm3, Txnrd2, Tyr, Vldlr
